Disease: neuronal ceroid lipofuscinosis 13
Species: Xenopus laevis
Database: Alliance of Genome Resources disease annotations
Description: A neuronal ceroid lipofuscinosis that is characterized by autosomal recessive inheritance with adult onset of progressive cognitive decline and motor dysfunction leading to dementia and often early death and has material basis in homozygous or compound heterozygous mutation in the CTSF gene on chromosome 11q13.
Identifier: DOID:0110727
Synonyms: CLN13; CTSF-RELATED CONDITION; neuronal ceroid lipofuscinosis 13 Kufs type
Parent terms: is a autosomal recessive disease; is a neuronal ceroid lipofuscinosis
Evidence codes: IEA electronic annotation

Associated genes (1):
- ctsf.L (cathepsin F L homeolog): implicated via orthology, IEA based on CTSF (Hsa)
